# angiostatin binding

Organism: Mus musculus
Source: Gene Ontology annotations
Aspect: molecular function
Evidence codes: IEA electronic annotation; ISO sequence orthology; ISS sequence or structural similarity

Binding to angiostatin, a proteolytic product of plasminogen or plasmin containing at least one intact kringle domain, and which is an inhibitor of angiogenesis.

Genes annotated directly (4):
- Atp5f1b (ATP synthase F1 subunit beta): enables, IEA; ISO
- Amot (angiomotin): enables, ISS; IEA; ISO
- Atp5f1a (ATP synthase F1 subunit alpha): enables, IEA; ISO
- Atp5if1 (ATP synthase inhibitory factor subunit 1): enables, ISS; ISO

Identifier: GO:0043532
Parent terms: is a protein binding
